Mouse 310 L5 NP CTX
Mus musculus, Enrichr library Allen Brain Atlas 10x scRNA 2021

Set type: marker genes of a cell type
Resource: https://portal.brain-map.org/

Up-regulated or higher (86):
4930447C04Rik, 4933406I18Rik, Acaca, Acadsb, Acin1, Amy1, Arid4a, Armh4, Atp6v1h, Bbs9, Btrc, Ccdc12, Cdc27, Cep112, Cers5, Cldnd1, Col12a1, Copg2, Dtd1, Dync2i2, Elavl1, Fam110b, Fbxo10, Fra10ac1, Glmn,
Gm28905, Gm9801, Gpr45, Gprasp1, Hivep1, Hnrnpll, Ino80dos, Ldaf1, Tgs1, Lipe, Lrch1, Manf, Mcc, Micu2, Mvb12b, Nhsl2, Nipal2, Nipal3, Nsmce2, Odf2, P4ha1, Pakap, Pcbp3, Pcif1, Pcyt2,
Pdk1, Pex14, Prkd1, Prmt2, Prss12, Ptpn11, Rab39a, Rassf1, Rnf152, Rnf169, Rnf180, Rnpep, Rock1, Rptor, Scg3, Senp7, Sh3gl3, Simc1, Slit1, Smc6, Smyd3, Tbc1d23, Tbc1d8, Tmem126a, Tmem151b,
Tmtc1, Tsen2, Tut4, Uap1, Unc13b, Usp53, Xiap, Xkr6, Xrcc4, Zfp933, Zfx

Down-regulated or lower (9):
- St6galnac5 (ST6 (alpha-N-acetyl-neuraminyl-2,3-beta-galactosyl-1,3)-N-acetylgalactosaminide alpha-2,6-sialyltransferase 5)
- Rapgef5 (Rap guanine nucleotide exchange factor (GEF) 5)
- Cacna2d3 (calcium channel, voltage-dependent, alpha2/delta subunit 3)
- Mif (macrophage migration inhibitory factor (glycosylation-inhibiting factor))
- Sntg1 (syntrophin, gamma 1)
- Srgap3 (SLIT-ROBO Rho GTPase activating protein 3)
- Unc5c (unc-5 netrin receptor C)
- Kctd16 (potassium channel tetramerisation domain containing 16)
- Epha6 (Eph receptor A6)
